# epithelium of degenerating rest of paramesonephric duct of male

Organism: Mus musculus
Source: Alliance of Genome Resources curated wild-type expression
Aspect: anatomical structure

Genes expressed here (5):
- Usf1 (upstream transcription factor 1): (TS23, RNA in situ)
- Dnmt1 (DNA methyltransferase 1): (TS23, RNA in situ); (TS22, RNA in situ)
- Tcf7 (transcription factor 7, T cell specific): (TS23, RNA in situ)
- Nfib (nuclear factor I/B): (TS23, RNA in situ)
- Meis1 (Meis homeobox 1): (TS23, RNA in situ)

Identifier: EMAPA:29199
Parent terms: is a male reproductive system epithelium; part of degenerating rest of paramesonephric duct of male
